# Houge-Janssens syndrome 4

Organism: Homo sapiens
Source: GenCC gene-disease validity submissions

Genes (1):
- PPP2R5C (protein phosphatase 2 regulatory subunit B'gamma): strong (autosomal dominant, PanelApp Australia) PMID:25972378; supportive (autosomal dominant, Orphanet) PMID:25972378 PMID:39978342

Identifier: MONDO:0978293
